Organism: Homo sapiens
Source: Enrichr library BioPlex 2017
Set type: proteins that physically interact with the named protein or belong to its complex
Resource: http://bioplex.hms.harvard.edu/

Genes (61):
AEBP2 ARID4A ARID4B ASF1A ASF1B BAHCC1 BCL11A BPTF BRMS1 BRMS1L C1orf122 CCDC71 CCDC8 CDK2AP1 CHD3 CHD4 CHD5 EED EZH2 FOXK1 FOXK2 GATAD1 GATAD2A GATAD2B H4C1
HAT1 HDAC1 HDAC2 ING1 ING2 KDM5A LIN9 MBD2 MBD3 MBD3L1 MORF4L1 MTA1 MTA2 MTA3 MTF2 NPAT PHF12 PHF20L1 RBBP4 SALL1 SAP130 SAP30 SAP30L SHPRH SIN3A
SIN3B SINHCAF SMARCA1 SMARCA5 SUDS3 SUZ12 ZBTB2 ZNF219 ZNF423 ZNF512B ZNF521

Gene set: RBBP7
